# MAP3K7

Organism: Homo sapiens
Source: miEAA, miRTarBase mature

microRNAs (44):
- hsa-miR-449c-5p
- hsa-miR-15b-5p
- hsa-miR-646
- hsa-miR-4709-3p
- hsa-miR-4524b-5p
- hsa-miR-143-3p
- hsa-miR-424-5p
- hsa-miR-579-3p
- hsa-miR-6808-5p
- hsa-miR-16-5p
- hsa-miR-545-3p
- hsa-miR-2682-5p
- hsa-miR-1250-3p
- hsa-miR-15a-5p
- hsa-miR-5696
- hsa-miR-107
- hsa-miR-153-5p
- hsa-miR-6511a-5p
- hsa-miR-3914
- hsa-miR-335-3p
- hsa-miR-892b
- hsa-miR-940
- hsa-miR-497-5p
- hsa-miR-3671
- hsa-miR-34b-5p
- hsa-miR-875-5p
- hsa-miR-34a-5p
- hsa-miR-103a-3p
- hsa-miR-1305
- hsa-miR-6838-5p
- hsa-miR-599
- hsa-miR-195-5p
- hsa-miR-5589-3p
- hsa-miR-6893-5p
- hsa-miR-1226-5p
- hsa-miR-664b-3p
- hsa-miR-607
- hsa-miR-4524a-5p
- hsa-miR-10a-5p
- hsa-miR-4635
- hsa-miR-1910-3p
- hsa-miR-503-5p
- hsa-miR-1295b-3p
- hsa-miR-548au-3p
